F-box and leucine rich repeat proteins (FBXL)
Homo sapiens, HGNC gene groups

Identifier: HGNC group 558
Parent terms: subgroup of F-boxes (FBX)

Members (22):
- FBXL12 (F-box and leucine rich repeat protein 12)
- FBXL13 (F-box and leucine rich repeat protein 13)
- FBXL14 (F-box and leucine rich repeat protein 14)
- FBXL15 (F-box and leucine rich repeat protein 15)
- FBXL16 (F-box and leucine rich repeat protein 16)
- FBXL17 (F-box and leucine rich repeat protein 17)
- FBXL18 (F-box and leucine rich repeat protein 18)
- FBXL19 (F-box and leucine rich repeat protein 19)
- FBXL2 (F-box and leucine rich repeat protein 2)
- FBXL20 (F-box and leucine rich repeat protein 20)
- FBXL21P (F-box and leucine rich repeat protein 21, pseudogene)
- FBXL22 (F-box and leucine rich repeat protein 22)
- FBXL3 (F-box and leucine rich repeat protein 3)
- FBXL4 (F-box and leucine rich repeat protein 4)
- FBXL5 (F-box and leucine rich repeat protein 5)
- FBXL6 (F-box and leucine rich repeat protein 6)
- FBXL7 (F-box and leucine rich repeat protein 7)
- FBXL8 (F-box and leucine rich repeat protein 8)
- FBXL9P (F-box and leucine rich repeat protein 9, pseudogene)
- KDM2A (lysine demethylase 2A)
- KDM2B (lysine demethylase 2B)
- SKP2 (S-phase kinase associated protein 2)
